RNVU1-17 (Homo sapiens): relations recorded in curated interaction databases

RNVU1-17 interacts with TRIM25 (BioGRID) [PMID 29117863].